Set: Peroxisome
Species: Homo sapiens
Database: Harmonizome dataset COMPARTMENTS Curated Protein Localization Evidence Scores 2025
Description: A small organelle enclosed by a single membrane, and found in most eukaryotic cells. Contains peroxidases and other enzymes involved in a variety of metabolic processes including free radical detoxification, lipid catabolism and biosynthesis, and hydrogen peroxide metabolism. (Gene Ontology, GO_0005777)
Link: http://amigo.geneontology.org/amigo/term/GO:0005777
Set type: cellular component
Association: protein-cellular component associations by integrating evidence from manual literature curation
Measurement: association by literature curation

Genes (131):
PEX10, ATM, ABCD1, PEX3, PEX11B, PEX11A, ACOT8, RAB8B, SLC27A2, PEX6, VIM, DAO, MAVS, DNM1L, AOC1, PEX16, FDPS, MFF, KCNIP4, LACC1, PEX26, PMVK, HMGCR, PEX13, CD33,
PRDX5, PEX12, HSDL2, PNPLA8, MARF1, HAO2, TRIM37, SOD1, IDI1, FIS1, PXMP2, VWA8, DEPP1, ATAD1, MUL1, PEX11G, HAO1, IDI2, MPV17L, AGXT, NANOS2, RIDA, FABP1, PEX14, PTGR3,
EHHADH, HMGCL, DDO, PLAAT3, GLYAT, IMPDH2, IDH1, CRYM, MVK, FAR1, ECI2, CNOT1, SLC25A17, GRHPR, PEX7, PEX2, GSTK1, PJVK, ACOT2, ACOT4, ACOT6, PEX5, SYCP2, CRAT, MGAT4A,
FAR2, PECR, ACOX3, ACOX1, ACBD5, ACAA1, MGST1, MPV17, DHRS7B, GNPAT, PAOX, ACOX2, PXMP4, ECH1, SYT7, PHYH, AGPS, ALDH3A2, KRTAP11-1, GDAP1, TYSND1, TMEM135, HSD17B4, PXT1, USP30,
MAP2K2, PIPOX, TTC1, NUDT12, NUDT19, BAAT, CROT, NUDT7, EPHX2, PEX19, ZNF260, DHRS4, AMACR, SZT2, ABCD3, TKT, NBR1, LONP2, ACAD11, ABCD2, CCDC33, PEX5L, ISOC1, DECR2, NUDT17,
ABCD4, PIK3C3, IDE, DHRS4L2, ACOXL, MLYCD
